JNK signaling in the CD4+ TCR pathway
Homo sapiens, Harmonizome dataset PID Pathways

Link: http://public.ndexbio.org/#/network/400ebdab-6194-11e5-8ac5-06603eb7f303
Set type: pathway
Association: protein-pathway associations from curated pathways
Measurement: association by literature curation

Genes (13):
CRK, CRKL, DBNL, GRAP2, JUN, LCP2, MAP2K4, MAP3K1, MAP3K7, MAP3K8, MAP4K1, MAPK8, PRKCB
